GO term: transforming growth factor beta receptor signaling pathway
Species: Xenopus tropicalis
Database: Gene Ontology annotations
Description: The series of molecular signals initiated by an extracellular ligand binding to a transforming growth factor beta receptor on the surface of a target cell, and ending with the regulation of a downstream cellular process, e.g. transcription.
Identifier: GO:0007179
Synonyms: TGF-beta receptor signaling pathway; TGF-beta receptor signalling pathway; TGFbeta receptor signaling pathway; TGFbeta receptor signalling pathway; transforming growth factor beta receptor signalling pathway
Parent terms: is a transforming growth factor beta receptor superfamily signaling pathway; part of cellular response to transforming growth factor beta stimulus
Aspect: biological process
Evidence codes: IBA biological aspect of ancestor; IEA electronic annotation; ISS sequence or structural similarity

Genes annotated directly (6):
- acvr1 (activin A receptor type 1): acts upstream of or within, IEA | involved in, IBA
- foxh1 (forkhead box H1): acts upstream of or within, IEA | involved in, IBA
- LOC101730723 (forkhead activin signal transducer 3-like): acts upstream of or within, IEA
- ltbp1 (latent transforming growth factor beta binding protein 1): acts upstream of or within, IEA
- nlk.2 (nemo-like kinase, gene 2): acts upstream of or within, ISS
- smad2 (SMAD family member 2): acts upstream of or within, IEA | involved in, IBA

Genes annotated directly: involved in, IBA (22):
- bambi (BMP and activin membrane-bound inhibitor)
- smad1 (SMAD family member 1)
- gcnt2.2 (glucosaminyl (N-acetyl) transferase 2 (I blood group), gene 2)
- smad3 (SMAD family member 3)
- tgfbr3 (transforming growth factor beta receptor III)
- itgb5 (integrin subunit beta 5)
- ltbp3 (latent transforming growth factor beta binding protein 3)
- wfikkn2 (WAP, follistatin/kazal, immunoglobulin, kunitz and netrin domain containing 2)
- smad9 (SMAD family member 9)
- mstn (myostatin, gene 1)
- LOC100485348 (boophilin-G2)
- acvrl1 (activin A receptor like type 1)
- mstn.2 (myostatin, gene 2)
- gdf11 (growth differentiation factor 11, gene 1)
- vegfd (vascular endothelial growth factor D)
- zyx (zyxin)
- smad4 (SMAD family member 4)
- LOC100491539 (glucosaminyl (N-acetyl) transferase 2 (I blood group))
- wfikkn1 (WAP, follistatin/kazal, immunoglobulin, kunitz and netrin domain containing 1)
- tgfbr1 (transforming growth factor beta receptor I)
- tgfb2 (transforming growth factor beta 2)
- tgfb1 (transforming growth factor beta 1)
